Compound: MITOTANE
Species: Homo sapiens
Database: Probes & Drugs

Targets (28):
- ABCB11 (ATP binding cassette subfamily B member 11): biochemical pActivity 4.39
- ACAT1 (acetyl-CoA acetyltransferase 1): biochemical pActivity 5.89
- ADORA3 (adenosine A3 receptor): cellular pActivity 5.26
- ADRA2A (adrenoceptor alpha 2A): cellular pActivity 5.34
- AR (androgen receptor): antagonist; biochemical pActivity 6.0
- ATM (ATM serine/threonine kinase): biochemical pActivity 4.55
- BLM (BLM RecQ like helicase): biochemical pActivity 7.65
- CHRM1 (cholinergic receptor muscarinic 1): biochemical pActivity 4.85
- CNR1 (cannabinoid receptor 1): biochemical pActivity 4.89
- CYP11A1 (cytochrome P450 family 11 subfamily A member 1): inhibitor; drug target
- CYP11B1 (cytochrome P450 family 11 subfamily B member 1): inducer
- CYP3A4 (cytochrome P450 family 3 subfamily A member 4): biochemical pActivity 4.6
- ESR1 (estrogen receptor 1): binding agent
- HIF1A (hypoxia inducible factor 1 subunit alpha): biochemical pActivity 4.2
- HTR2B (5-hydroxytryptamine receptor 2B): cellular pActivity 5.42
- HTR6 (5-hydroxytryptamine receptor 6): cellular pActivity 6.02
- KDM4E (lysine demethylase 4E): biochemical pActivity 4.4
- LEF: biochemical pActivity 4.6
- LMNA (lamin A/C): biochemical pActivity 5.2
- MAPT (microtubule associated protein tau): biochemical pActivity 5.25
- NR1I2 (nuclear receptor subfamily 1 group I member 2): biochemical pActivity 5.12
- NR3C1 (nuclear receptor subfamily 3 group C member 1): biochemical pActivity 5.85
- PGR (progesterone receptor): antagonist; biochemical pActivity 6.35
- SLC6A2 (solute carrier family 6 member 2): cellular pActivity 6.09
- SLC6A3 (solute carrier family 6 member 3): cellular pActivity 6.05
- SLC6A4 (solute carrier family 6 member 4): cellular pActivity 5.66
- TDP1 (tyrosyl-DNA phosphodiesterase 1): biochemical pActivity 4.45
- TSHR (thyroid stimulating hormone receptor): biochemical pActivity 4.9
